Organism: Bos taurus
Source: Gene Ontology annotations
Aspect: biological process
Evidence codes: IEA electronic annotation

Genes annotated directly (1):
- DNAAF11 (dynein axonemal assembly factor 11): involved in, IEA

Further genes annotated to more specific terms (83):
- A0A3Q1LHS9
- A0A3Q1LPJ9
- ACE (angiotensin I converting enzyme)
- ADAM18 (ADAM metallopeptidase domain 18)
- ADAM2 (ADAM metallopeptidase domain 2)
- ADAM3A
- ADGRG1 (adhesion G protein-coupled receptor G1)
- AMH (anti-Mullerian hormone)
- ANG (angiogenin, ribonuclease, RNase A family, 5)
- BMPR1B (bone morphogenetic protein receptor type 1B)
- C24H18orf63 (chromosome 24 C18orf63 homolog)
- CCDC182 (coiled-coil domain containing 182)
- CEBPB (CCAAT enhancer binding protein beta)
- CHD7 (chromodomain helicase DNA binding protein 7)
- COL9A3 (collagen type IX alpha 3 chain)
- CRIP1 (cysteine rich protein 1)
- CYP19A1 (cytochrome P450 family 19 subfamily A member 1)
- DMRT1 (doublesex and mab-3 related transcription factor 1)
- EIF2B2 (eukaryotic translation initiation factor 2B subunit beta)
- EIF2B4 (eukaryotic translation initiation factor 2B subunit delta)
- EIF2B5 (eukaryotic translation initiation factor 2B subunit epsilon)
- FOXF2 (forkhead box F2)
- FOXL2 (forkhead box L2)
- FSHB (follicle stimulating hormone subunit beta)
- FSHR (follicle stimulating hormone receptor)
- G5E622
- G5E6C5
- GATA1 (GATA binding protein 1)
- GATA3 (GATA binding protein 3)
- GATA4 (GATA binding protein 4)
- GATA6 (GATA binding protein 6)
- GJA1 (gap junction protein alpha 1)
- HYAL3 (hyaluronidase 3)
- INHBA (inhibin subunit beta A)
- IRX5 (iroquois homeobox 5)
- KIT (KIT proto-oncogene, receptor tyrosine kinase)
- LHB (luteinizing hormone subunit beta)
- LHCGR (luteinizing hormone/choriogonadotropin receptor)
- LOC100126230 (JY-1)
- LOC100299732 (testis-expressed protein 19.2)
- LOC100847151
- LOC101910148 (disintegrin and metalloproteinase domain-containing protein 1a)
- LOC112442047
- LOC112442048
- LOC112445787 (disintegrin and metalloproteinase domain-containing protein 1a-like)
- LOC112447767 (disintegrin and metalloproteinase domain-containing protein 20-like)
- LRP2 (LDL receptor related protein 2)
- NANOG (Nanog homeobox)
- NEUROG1 (neurogenin 1)
- NIPBL (NIPBL cohesin loading factor)
- NKX3-1 (NK3 homeobox 1)
- NPPC (natriuretic peptide C)
- NR0B1 (nuclear receptor subfamily 0 group B member 1)
- NR2F2 (nuclear receptor subfamily 2 group F member 2)
- NR5A1 (nuclear receptor subfamily 5 group A member 1)
- NRIP1 (nuclear receptor interacting protein 1)
- NUP107 (nucleoporin 107)
- PKD1 (polycystin 1, transient receptor potential channel interacting)
- PSAP (prosaposin)
- PTGS2 (prostaglandin-endoperoxide synthase 2)
- PTPRN (protein tyrosine phosphatase receptor type N)
- QSOX2 (quiescin sulfhydryl oxidase 2)
- RAB13 (RAB13, member RAS oncogene family)
- REN (renin)
- SALL1 (spalt like transcription factor 1)
- SCX (scleraxis bHLH transcription factor)
- SIX4 (SIX homeobox 4)
- SOD1 (superoxide dismutase 1)
- SOX9 (SRY-box transcription factor 9)
- SRD5A1 (steroid 5 alpha-reductase 1)
- SRD5A2 (steroid 5 alpha-reductase 2)
- STAT5A (signal transducer and activator of transcription 5A)
- STAT5B (signal transducer and activator of transcription 5B)
- STRA6 (signaling receptor and transporter of retinol STRA6)
- TCF21 (transcription factor 21)
- TFAP2C (transcription factor AP-2 gamma)
- TIFAB (TIFA inhibitor)
- UTS2R (urotensin 2 receptor)
- WNT2B (Wnt family member 2B)
- WNT4 (Wnt family member 4)
- WNT5A (Wnt family member 5A)
- WT1 (WT1 transcription factor)
- ZFP42 (ZFP42 zinc finger protein)

GO term: reproductive system development
The progression of the reproductive system over time from its formation to the mature structure. The reproductive system consists of the organs that function in reproduction.
Identifier: GO:0061458
Parent terms: is a system development
Child terms with annotated genes: reproductive structure development (84)
